Organism: Homo sapiens
Source: TransmiR v3, literature

Repressed microRNAs (3):
- hsa-mir-221: feedback loop; PMID 26236014
- hsa-mir-222: PMID 26236014
- hsa-mir-182: SW480;HCT116;HEK-293T, ChIP; PMID 34339855

Transcription factor: RBPJ (recombination signal binding protein for immunoglobulin kappa J region)
